Organism: Saccharomyces cerevisiae S288C
Source: Alliance of Genome Resources disease annotations
Evidence codes: IEA electronic annotation

Associated genes (4):
- GAT1 (Gat1p): marker via orthology, IEA based on Gata3 (Rno)
- GZF3 (Gzf3p): marker via orthology, IEA based on Gata3 (Rno)
- SOD1 (superoxide dismutase SOD1): marker via orthology, IEA based on Sod1 (Rno)
- STE13 (Ste13p): implicated via orthology, IEA based on DPP10 (Hsa)

Further genes annotated to more specific terms (150):
- AAH1 (adenine deaminase)
- AMD1 (AMP deaminase)
- APC2 (anaphase promoting complex subunit 2)
- APL1 (Apl1p)
- APL2 (Apl2p)
- ARC15 (Arc15p)
- BCK1 (mitogen-activated protein kinase kinase kinase BCK1)
- BRN1 (condensin subunit BRN1)
- BUD2 (GTPase-activating protein BUD2)
- CAK1 (cyclin-dependent protein kinase-activating kinase CAK1)
- CAR1 (arginase)
- CAT2 (carnitine O-acetyltransferase CAT2)
- CDC15 (serine/threonine protein kinase CDC15)
- CDC73 (Cdc73p)
- CDD1 (cytidine deaminase)
- COY1 (CCAAT displacement transcription factor COY1)
- CPR1 (peptidylprolyl isomerase CPR1)
- CPR3 (peptidylprolyl isomerase CPR3)
- CRM1 (exportin CRM1)
- CTA1 (catalase A)
- CTS2 (putative chitinase)
- CTT1 (catalase T)
- CYC1 (cytochrome c isoform 1)
- CYC7 (cytochrome c isoform 2)
- CYC8 (transcription regulator CYC8)
- ECM5 (Ecm5p)
- ECO1 (Eco1p)
- EFT1 (elongation factor 2)
- EFT2 (elongation factor 2)
- ERV46 (retrograde cargo receptor ERV46)
- ESS1 (peptidylprolyl isomerase ESS1)
- EST2 (telomerase reverse transcriptase)
- FAA1 (long-chain fatty acid-CoA ligase FAA1)
- FAA3 (long-chain fatty acid-CoA ligase FAA3)
- FAA4 (long-chain fatty acid-CoA ligase FAA4)
- FKH1 (forkhead family transcription factor FKH1)
- FMS1 (polyamine oxidase)
- FUM1 (fumarase FUM1)
- GCN5 (histone acetyltransferase GCN5)
- GCY1 (glycerol 2-dehydrogenase (NADP(+)) GCY1)
- GPA1 (guanine nucleotide-binding protein subunit alpha)
- GPA2 (guanine nucleotide-binding protein subunit alpha)
- GTT2 (glutathione transferase GTT2)
- HCM1 (Hcm1p)
- HMG1 (hydroxymethylglutaryl-CoA reductase (NADPH) HMG1)
- HMG2 (hydroxymethylglutaryl-CoA reductase (NADPH) HMG2)
- HMT1 (protein-arginine omega-N methyltransferase HMT1)
- HMX1 (Hmx1p)
- HNT2 (bis(5'-adenosyl)-triphosphatase)
- HOS2 (histone deacetylase HOS2)
- HSL7 (protein arginine N-methyltransferase)
- HST1 (histone deacetylase HST1)
- IDP1 (isocitrate dehydrogenase (NADP(+)) IDP1)
- IDP2 (isocitrate dehydrogenase (NADP(+)) IDP2)
- IDP3 (isocitrate dehydrogenase (NADP(+)) IDP3)
- IKI3 (Elongator subunit IKI3)
- IRA1 (GTPase-activating protein IRA1)
- IRA2 (Ras GTPase activating protein IRA2)
- JHD1
- JHD2 (histone demethylase)
- LAP2 (bifunctional aminopeptidase/epoxide hydrolase)
- MCD1 (kleisin alpha)
- MET12 (methylenetetrahydrofolate reductase (NAD(P)H) MET12)
- MET13 (methylenetetrahydrofolate reductase (NAD(P)H) MET13)
- MLH1 (mismatch repair ATPase MLH1)
- MRS6 (GTPase-activating protein MRS6)
- MSH2 (mismatch repair ATPase MSH2)
- MSH3 (mismatch repair protein MSH3)
- MSH5 (MutS family protein MSH5)
- MSN5 (karyopherin MSN5)
- MUP1 (Mup1p)
- NDC80 (kinetochore-associated Ndc80 complex subunit NDC80)
- NMA111 (Nma111p)
- NOP13 (Nop13p)
- NPL3 (mRNA-binding protein NPL3)
- NSG1 (Nsg1p)
- NSG2 (Nsg2p)
- NUF2 (kinetochore-associated Ndc80 complex subunit NUF2)
- ORM1 (sphingolipid homeostasis protein ORM1)
- ORM2 (sphingolipid homeostasis protein ORM2)
- PBS2 (mitogen-activated protein kinase kinase PBS2)
- PDE2 (3',5'-cyclic-nucleotide phosphodiesterase PDE2)
- PER1 (Per1p)
- PKC1 (protein kinase C)
- PKH1 (serine/threonine protein kinase PKH1)
- PKH2 (serine/threonine protein kinase PKH2)
- PLB1 (lysophospholipase)
- PLB2 (lysophospholipase)
- PLB3 (lysophospholipase)
- PLC1 (phosphatidylinositol phospholipase C)
- POL2 (DNA polymerase epsilon catalytic subunit)
- PSR1 (phosphatase)
- PSR2 (putative phosphatase)
- PTC4 (type 2C protein phosphatase PTC4)
- PTP1 (tyrosine protein phosphatase PTP1)
- PTP3 (tyrosine protein phosphatase PTP3)
- RAD10 (DNA repair protein RAD10)
- RAD2 (ssDNA endodeoxyribonuclease RAD2)
- RAD26 (DNA-dependent ATPase RAD26)
- RAD3 (TFIIH/NER complex ATP-dependent 5'-3' DNA helicase subunit RAD3)
- RAD4 (Rad4p)
- RAD52 (recombinase RAD52)
- RHO1 (Rho family GTPase RHO1)
- RLI1 (Fe-S cluster-binding ribosome biosynthesis protein)
- RNR1 (ribonucleotide-diphosphate reductase subunit RNR1)
- RNR2 (ribonucleotide-diphosphate reductase subunit RNR2)
- RNR3 (ribonucleotide-diphosphate reductase subunit RNR3)
- RNR4 (ribonucleotide-diphosphate reductase subunit RNR4)
- RPD3 (histone deacetylase RPD3)
- RSC1 (RSC subunit protein RSC1)
- RSC2 (Rsc2p)
- SCH9 (serine/threonine protein kinase SCH9)
- SDH1 (succinate dehydrogenase flavoprotein subunit SDH1)
- SDH3 (succinate dehydrogenase cytochrome b subunit SDH3)
- SDH9 (succinate dehydrogenase SDH9)
- SDP1 (mitogen-activated protein kinase tyrosine protein phosphatase SDP1)
- SET2 (histone methyltransferase SET2)
- SFA1 (bifunctional alcohol dehydrogenase/S-(hydroxymethyl)glutathione dehydrogenase)
- SHH3 (protein SHH3)
- SIR2 (NAD-dependent histone deacetylase SIR2)
- SMB1 (mRNA splicing protein SMB1)
- SME1 (mRNA splicing protein SME1)
- SNF1 (AMP-activated serine/threonine-protein kinase catalytic subunit SNF1)
- SNF2 (SWI/SNF catalytic subunit SNF2)
- SOD2 (superoxide dismutase SOD2)
- SPE2 (adenosylmethionine decarboxylase SPE2)
- SPO1 (putative carboxylic ester hydrolase)
- SSA1 (Hsp70 family ATPase SSA1)
- SSA2 (Hsp70 family chaperone SSA2)
- SSA3 (Hsp70 family ATPase SSA3)
- SSA4 (Hsp70 family chaperone SSA4)
- SSL2 (TFIIH/NER complex ATPase/helicase subunit SSL2)
- STE6 (ATP-binding cassette a-factor transporter STE6)
- STE7 (mitogen-activated protein kinase kinase STE7)
- STH1 (RSC chromatin remodeling complex ATPase subunit STH1)
- STI1 (Hsp90 cochaperone STI1)
- SWT21 (Swt21p)
- TEL1 (DNA-binding protein kinase TEL1)
- TEP1 (putative phosphatidylinositol-3,4,5-trisphosphate 3-phosphatase)
- TOP2 (DNA topoisomerase 2)
- TOR1 (phosphatidylinositol kinase-related protein kinase TOR1)
- TOR2 (phosphatidylinositol kinase-related protein kinase TOR2)
- TSC11 (TORC2 complex subunit TSC11)
- TUB2 (beta-tubulin)
- URA6 (bifunctional uridylate/adenylate kinase)
- UTP21 (rRNA-processing protein UTP21)
- YCF1 (ATP-binding cassette glutathione S-conjugate transporter YCF1)
- YJL070C (metallo-dependent hydrolase superfamily protein)
- YPR1 (trifunctional aldehyde reductase/carbonyl reductase (NADPH)/glucose 1-dehydrogenase (NADP(+)) YPR1)
- YVC1 (Yvc1p)

Disease: bronchial disease
A lower respiratory tract disease that affects the airways leading into the lungs, which is caused due to inflammation of the bronchi and bronchioles, infection, or blockage.
Identifier: DOID:1176
Synonyms: bronchial diseases
Parent terms: is a lower respiratory tract disease
Child terms with annotated genes: asthma (49); bronchitis (1); Bronchial Neoplasms (112); bronchiectasis (4)
